negative regulation of receptor internalization
Danio rerio, Gene Ontology annotations

Any process that stops, prevents, or reduces the frequency, rate or extent of receptor internalization.

Identifier: GO:0002091
Synonyms: down regulation of receptor internalization; down-regulation of receptor internalization; downregulation of receptor internalization
Parent terms: is a regulation of receptor internalization; is a negative regulation of receptor-mediated endocytosis
Regulates: negatively regulates receptor internalization
Aspect: biological process
Evidence codes: IEA electronic annotation

Genes annotated directly (3):
- ankrd13a (ankyrin repeat domain 13A): involved in, IEA
- ankrd13b (ankyrin repeat domain 13B): involved in, IEA
- ankrd13d (ankyrin repeat domain 13D): involved in, IEA
